Organism: Homo sapiens
Source: Harmonizome dataset GeneSigDB Published Gene Signatures
Set type: PubMedID
Association: gene-PubMedID associations by PubMedID of publication reporting gene signature
Measurement: association by data aggregation

Genes (30):
- ABLIM1 (actin binding LIM protein 1)
- ACTA1 (actin alpha 1, skeletal muscle)
- ACTG1 (actin gamma 1)
- ACTG2 (actin gamma 2, smooth muscle)
- AKAP13 (A-kinase anchoring protein 13)
- ARHGDIB (Rho GDP dissociation inhibitor beta)
- ARHGEF5 (Rho guanine nucleotide exchange factor 5)
- ARHGEF7 (Rho guanine nucleotide exchange factor 7)
- ARPC4 (actin related protein 2/3 complex subunit 4)
- CAPG (capping actin protein, gelsolin like)
- DCTN1 (dynactin subunit 1)
- DCTN2 (dynactin subunit 2)
- DSP (desmoplakin)
- GNAL (G protein subunit alpha L)
- HSPA1L (heat shock protein family A (Hsp70) member 1 like)
- HSPA8 (heat shock protein family A (Hsp70) member 8)
- KRT16 (keratin 16)
- MYLK (myosin light chain kinase)
- PNKD (PNKD metallo-beta-lactamase domain containing)
- RND2 (Rho family GTPase 2)
- SMARCC2 (SWI/SNF related BAF chromatin remodeling complex subunit C2)
- SNTA1 (syntrophin alpha 1)
- SPTAN1 (spectrin alpha, non-erythrocytic 1)
- SPTBN1 (spectrin beta, non-erythrocytic 1)
- SYNE2 (spectrin repeat containing nuclear envelope protein 2)
- TAGLN (transgelin)
- TBCD (tubulin folding cofactor D)
- TNK2 (tyrosine kinase non receptor 2)
- TUBB3 (tubulin beta 3 class III)
- TUBB7P (tubulin beta 7 pseudogene)

Set: 15358818-table1
Study: PMID:15358818
Link: http://genesigdb.org/genesigdb/signaturedetail.jsp?signatureId=15358818-table1
